Organism: Homo sapiens
Source: CellMarker 2.0
Tissue: Heart
Condition: normal

Marker genes (1):
- NRXN1 (neurexin 1): experiment (PMID 33682422)

Cell type: Neuron, Heart
Cell Ontology: CL:0000540
Papers: Sex-Specific Control of Human Heart Maturation by the Progesterone Receptor. Circulation 2021 (PMID 33682422)
